Phenotype: G1/S transition of mitotic cell cycle
Species: Danio rerio
Database: ZFIN single-gene phenotypes, by affected structure or process
Description: The mitotic cell cycle transition by which a cell in G1 commits to S phase. The process begins with the build up of G1 cyclin-dependent kinase (G1 CDK), resulting in the activation of transcription of G1 cyclins. The process ends with the positive feedback of the G1 cyclins on the G1 CDK which commits the cell to S phase, in which DNA replication is initiated.
Identifier: GO:0000082
Parent terms: is a mitotic cell cycle phase transition; is a cell cycle G1/S phase transition
Aspect: biological process

Genes whose perturbation gives this phenotype (1):
- rnu12 (RNA, U12 small nuclear): (decreased rate) WT + MO1-rnu12 ZDB-PUB-071125-18
